Gene list: Mouse 80 Sst
Species: Mus musculus
Database: Enrichr library Allen Brain Atlas 10x scRNA 2021
Set type: marker genes of a cell type
Resource: https://portal.brain-map.org/

Up-regulated or higher (69):
Acsl6, Adcyap1r1, AI854703, Anks1, Ap3b1, Arrb1, Azi2, Bckdhb, Ccdc92, Cgrrf1, Cntnap1, Coro1c, Daam1, Extl2, Fam3c, Far2, Fjx1, Fnip2, Frmd3, Gab2, Galnt7, Gm13889, Gnai2, Gsdme, Hdac4,
Hunk, Iglon5, Kif26b, Laptm4b, Lrrc28, Lurap1l, Fez1, Man2a2, Marchf11, Mirg, Ndufa11, Ndufa12, Ntaq1, Pde1c, Pink1, Podxl2, Ppp1cc, Ptprr, Pygo1, Rab3gap2, Rims4, Shtn1, Slc38a2, Slc9a6, Smim26,
Snrk, Socs5, Sptb, Svbp, Tbc1d30, Tcp11l1, Tlcd4, Tmem126a, Tnrc6a, Traf3, Traf3ip2os1, Ubxn2a, Ugdh, Usp13, Usp36, Vstm2b, Whrn, Zfp445, Zfp467

Down-regulated or lower (18):
- A830018L16Rik (RIKEN cDNA A830018L16 gene)
- Baiap2 (brain-specific angiogenesis inhibitor 1-associated protein 2)
- Cd47 (CD47 antigen (Rh-related antigen, integrin-associated signal transducer))
- Cntn5 (contactin 5)
- Csmd3 (CUB and Sushi multiple domains 3)
- Dab1 (disabled 1)
- Fam81a (family with sequence similarity 81, member A)
- Gpm6b (glycoprotein m6b)
- Hdac9 (histone deacetylase 9)
- Kcnip4 (Kv channel interacting protein 4)
- Kcnq5 (potassium voltage-gated channel, subfamily Q, member 5)
- Lrp1b (low density lipoprotein-related protein 1B)
- Msra (methionine sulfoxide reductase A)
- Ncam2 (neural cell adhesion molecule 2)
- Nell2 (NEL-like 2)
- Sv2b (synaptic vesicle glycoprotein 2b)
- Tenm1 (teneurin transmembrane protein 1)
- Vxn (vexin)
